Organism: Homo sapiens
Source: DisGeNET, all sources
Class: Neoplastic Process

Score 0.3 or more (12):
- CCND1 (cyclin D1)
- CDKN1A (cyclin dependent kinase inhibitor 1A)
- NQO1 (NAD(P)H quinone dehydrogenase 1)
- EGFR (epidermal growth factor receptor)
- ERBB2 (erb-b2 receptor tyrosine kinase 2)
- HRAS (HRas proto-oncogene, GTPase)
- ODC1 (ornithine decarboxylase 1)
- PTGS2 (prostaglandin-endoperoxide synthase 2)
- SOD2 (superoxide dismutase 2)
- SPRR1A (small proline rich protein 1A)
- TGFA (transforming growth factor alpha)
- TGFB1 (transforming growth factor beta 1)

Score below 0.1, mostly text-mined (4):
TP53, KRT14, KRT15, SFRP4

Disease: Papilloma, Squamous Cell
UMLS: C0205874
